G292CLONEA141B1
Homo sapiens, Harmonizome dataset CCLE Cell Line Gene Expression Profiles

Set type: cell line
Association: gene-cell line associations by differential expression of gene across cell lines
Measurement: gene expression by microarray

High expression (362):
SUSD5, KCMF1, MON2, HS3ST3B1, NEIL2, ZNF286A, MCPH1, DYNC1LI1, IMMT, ZNF624, WRAP53, HMGA2, VPS37A, CNTROB, NDEL1, MRM2, RXYLT1, SLIT2, MTMR9, PRDM8, LLPH, LOC90784, MEF2A, FAM89B, ASB7,
USP39, BAALC, GNA12, MSRA, DLC1, B4GALNT1, CNOT7, CAND1, TTC23, DCAF13, BRAT1, PFAS, TM2D3, NCOR1, PCM1, HS3ST3A1, UBE2E2, ENPP1, COPRS, ZNF287, COL22A1, DTX3, ADGRG4, ERI1, INTS10,
RNF214, CC2D2A, ANAPC13, TUBGCP2, PSD3, SUCLG1, MRPL3, GNS, LYSMD4, CEP164, TGOLN2, NUDT1, TARS3, PINX1, ZSWIM7, CDK4, COPS3, WIZ, EIF5B, BAG4, PANX3, SCLT1, INPP5A, TATDN2, XPOT,
CHORDC1, MRPL35, LOC100506974, MELK, PEMT, LDB2, UBB, MLLT1, TNKS, TDO2, TMEM132B, KRABD1, CTDSP2, ARMC6, TMEM131, FLCN, LRRC15, HTR1F, CHSY1, MGC12916, MPRIP, MLH1, ZFPM2, LEMD3, SLC25A32,
LSM1, PITX2, MUS81, TM2D2, DRG2, ITGA10, RBPJ, SRI, PTGER2, TSHZ3, VEGFB, KLC2, TG, MED19, PGF, BRF2, EIF3B, FLJ32255, LOC728024, RSPRY1, SCYL1, MAD1L1, SIK3, TAMM41, RAI1,
CDC42EP1, TPX2, SERPINB7, AVPR1A, TOP3A, GNG5, TBC1D19, RAD21, ANGPT2, TBC1D15, ZNF479, RNF4, CNOT10, SAXO6, PPP2R3A, SRGAP1, NSD3, ATOH8, POLR1E, COX10, SMCR8, METTL1, UBP1, ZW10, KCNF1,
NETO2, ASTN1, SLC26A10P, DAGLA, CHST12, GABRQ, ACTR10, SLC6A15, TUSC3, CHSY3, GID4, VAMP2, TSFM, RBSN, FOXC2, POLR3H, HS3ST6, MED9, NUP107, UTP23, CCT2, TAF6L, SYNDIG1, LOC100287015, EIF4EBP1,
PLXDC1, HSPB7, CFAP299, MMADHC, OS9, WASHC5, BACE1, HMOX1, REXO2, EBF3, TMSB10, CNIH2, CWC27, PCSK7, TXNDC9, AZI2, C14orf132, DPH3, ANKRD28, KRTAP4-11, OGFOD1, FIBP, FOXM1, ARHGAP24, ACAN,
CCDC86, LUM, BAG2, CRYBA1, NUDT16, DCLRE1B, SLC35E4, MAP4K4, DYRK2, ASTE1, GNA14, EMILIN2, RPL14, FIBIN, LRRC28, PDCD6IP, NCAPH, HTR2A, CRYAB, LTBP1, TSPAN31, C11ORF48, CTSB, ARMH4, LRRC32,
DIXDC1, DNAJC13, CNOT2, SYT6, BCAS2, HAS2, TMBIM4, TOM1L2, PRPSAP2, PTN, LINS1, ADRA1D, ZC3H14, ANKRD9, LAMA2, LSM5, SLITRK4, INTS5, MKRN2, POLE2, SHISAL1, DDX10, DDX20, MAB21L2, GALNT16,
MYH10, NOX4, HEATR9, INA, SEC13, POLD3, TRAPPC1, GLRX2, EIF3H, EIF1B, THUMPD3, TRNT1, COA4, DCHS1, LRPAP1, FAABTP, OSBPL11, FOXH1, CLP1, TTC19, GGCX, RGS3, AURKB, SNX8, AJAP1,
SLIT2-IT1, BGN, ZNF148, TSPAN9, MLX, NSMCE2, NKIRAS1, GAS2L1, FGF5, MMP2, SYDE1, KCNA1, LSM3, METTL6, OR51B6, TESK1, PDZRN3, CHRAC1, POTEKP, OLFML2B, MMACHC, DEPDC1, LOC100630918, SNORD114-3, PHETA2,
ZNF511, CFL1, PRM3, TXNL1, SHB, FAM225A, NDUFA9, SAP130, PMCHL2, ERLIN2, KIAA0586, CCDC102B, PIP4K2C, ZNF827, DSTNP2, ZFP91, ZNF281, EBF2, SELENOS, ABCC9, PABPC4L, SLC4A7, NFASC, DNM3OS, KCNK3,
MAMLD1, BMERB1, UBE2E1, SCFD2, RIMS1, SH3GL1, NDC80, PSMC3IP, HAUS3, FRG2C, ERC1, TMEFF2, CCN4, MYOZ2, DDHD2, CKAP2L, CIP2A, FGFR1, GLIPR2, HOMER3, KIF5A, AP5S1, ASH2L, MTBP, RALBP1,
SF3A1, STAG1, GABRG3, SIPA1, TCF7, ENTREP2, SLC10A4, LINC01465, GOLGA4, PAMR1, SCARA3, NFIX

Low expression (396):
IMPA1, DAXX, ZDHHC12, ATAD3C, TMED4, BTN1A1, ASIC3, SLC25A18, SLC7A10, MIF4GD, KLF1, SRGAP3-AS2, FAM186A, ZNF611, HIBADH, RWDD2B, PSPH, LOC100507501, TDRD7, LINC00113, MPL, UCP3, GLOD4, RBM33, DRC2,
CECR7, ERICH1, BLTP3A, NUDT14, CNTN6, PLPP6, SIK1, EXD2, ZNF746, SPDYA, SEZ6L, LINC00347, CTAG2, CLEC5A, CCDC60, ZNF789, HCG27, PPM1N, CAPN10, OAS2, AKAP19, HINT3, STPG4, ERMP1, CYLC1,
ZNF224, GNGT2, SF3B5, LOC389332, CRYGN, DCAF12L1, FLJ22184, FAM182B, ICAM4, H2BC10, SMR3A, SYNGR2, AGPAT3, ABLIM2, GAL3ST2, SUMF2, BSND, RASSF7, TRAV30, ATP1A1-AS1, PPP1R7, HEXD, FDXR, CDK13, PNPLA7,
LIME1, PRSS1, CCDC198, ZFAND2A, NOD1, PTPN18, HERPUD2, ZNRF2, LOC145837, TMEM242, ZNF786, GPR146, ZFY, DKFZP586I1420, LOC90246, URGCP, FBXO25, LAX1, ZXDC, ZNF468, ABCG4, LOC646268, OR1F2P, SBSN, LINC02210,
SIRPD, CALML6, DCHS2, TYSND1, CHD2, BHMT, PFDN5, ZNF804B, DMRT1, ZNF641, SEPTIN7P2, HDHD5, SLC1A6, C11orf16, WAS, GIGYF2, CYCS, RPS6, MMP26, BOLL, C16orf89, IL1RAPL2, CCDC54, MUCL3, ANKZF1,
NMRK1, FHIP1A, MPLKIP, ERMARD, IL17RA, TRAT1, HSF4, EZR, TEX13B, NME9, INGX, F9, RHBDF2, PNPLA4, LOC100130264, CHCHD2, RENBP, RNASET2, LOC286370, EXOC2, DERL3, SLC34A1, CYTH1, GET4, MS4A4A,
PLSCR2, GNPTAB, AOC4P, FAM111A, IGLV6-57, SPMIP3, HEYL, APOC1P1, CYP8B1, CD1B, TSLIG3C, LOC148696, ZNF496, COA1, STX17, CD2AP, CAB39, CPS1-IT1, DNAAF1, CSN3, EBF4, LOC200772, ZNF652, APLNR, CFAP92,
ZCCHC12, ADAMTS9, SPATA46, BSN-DT, DMRT2, ZNF816, PRR32, NUDCD3, PPP1R14D, ITSN2, ZPBP2, MTNR1B, LOC100507217, CYP4F11, GGCT, SRP14, OARD1, TRDV3, GHSR, FSTL4, LRRN2, MED13, INTS8, TMEM106B, CBFA2T2,
CHAD, PIWIL4, EMILIN3, LOC100506851, TENT5D, NR1I3, TAX1BP1, BDH1, TRPV4, HLA-F-AS1, ELN, TGM5, TRAPPC6A, B3GNT2, GALR1, PRR30, LOC283914, ZNF600, SYN1, SLC13A3, SLC2A8, LINC01565, SACK1B, HNRNPU, BMP8B,
IL12RB1, NOXA1, ARIH2OS, NIPAL3, FBXO36, ARHGAP30, UBC, SNX10, HAL, FBXL13, P2RY8, H1-2, RBM11, DDX56, ZNF160, RLN3, ZNF672, TBP, CRIP3, CCDC70, ZNF518A, ZNF320, BICDL1, PCNX2, GVINP1,
CCNDBP1, ERICH6, SOD1, PIGA, PIDD1, KRTAP7-1, RIMKLA, MYH13, CROCCP3, NIBAN3, TMC4, RAB3D, GCHFR, RBM39, LINC00309, CRMA, VSTM2L, TEDDM1, C10orf62, TTBK1, KAAG1, ZNF765, KLHL24, CAMSAP3, INO80D,
FUCA1, IL18R1, KRT9, FCSK, KCNK15, PRSS3, SVEP1, MORN5, APOBR, TAL1, ATP5PF, CD163, SVOPL, WFDC6, IFNA2, AKNA, C11orf71, CNTD1, FLG, ZNF585A, TSPAN13, DGCR5, MIR4500HG, EPHA8, DIDO1,
FAM111B, ZNF90, DCDC1, CTSG, TMBIM6, MRGPRX2, PRKCD, DNAJB11, CALHM1, OOSP2, COL4A6, ZNF560, KRTAP3-3, PURB, EPHB1, ESAM, SHISA9, DEFB118, SNX13, KMT2C, STX16, OR7A5, FRRS1L, ST20, LOC100506289,
ELAPOR1, CCDC140, CELSR2, LHX3, DDIT3, LOC100506175, P2RX4, ADAP2, FNDC7, ITGAX, DNAJC27-AS1, DYNC2I1, PKP1, NOXO1, FRG1, USP25, PLEKHA8, GMNC, PPP1R14C, ZNF212, ATP5MC3, HNRNPA2B1, MELTF, PLA2G3, PF4,
OPRPN, LEFTY2, EDEM2, DNAJB6, UVRAG-DT, MADCAM1, DHRS12, CD5L, CCDC28A, GFRA4, FXYD6, POLM, C1orf94, HOMEZ, TRIP12, LUZP4, ARRDC1, ZNF268, KCNAB2, SYNPO, LOC401320, SCN10A, MRPS10, HORMAD1, TTC28-AS1,
CPEB3, CLCN2, ZNF12, CCDC61, EVX1, RALA, PILRB, STARD6, ZFAND1, NDST4, RPL11, XKR6, PTPRCAP, MTHFSD, AGER, PSMB1, UBE2D4, BCO2, AAGAB, TAMALIN, LOC100286922
